Organism: Homo sapiens
Source: Enrichr library DisGeNET
Set type: genes associated with a disease
Resource: https://www.disgenet.org

Genes (9):
- MUTYH (mutY DNA glycosylase)
- SPP1 (secreted phosphoprotein 1)
- OVOL2 (ovo like zinc finger 2)
- BMP2 (bone morphogenetic protein 2)
- LEF1 (lymphoid enhancer binding factor 1)
- CTNNB1 (catenin beta 1)
- OVOL1 (ovo like transcriptional repressor 1)
- APC (APC regulator of Wnt signaling pathway)
- CCND1 (cyclin D1)

Set: Pilomatrixoma
